Non-inhibitory serpins (N-SPN)
Drosophila melanogaster, FlyBase gene groups

Identifier: FBgg0000126
Parent terms: subgroup of Serpins (SPN)

Members (13):
CG43366, Spn77Bc, Spn43Ab, Spn85F, Spn77Bb, Spn47C, Spn53F, Spn100A, Spn31A, Spn75F, Acp76A, Spn28Db, Spn43Ad
